Organism: Schizosaccharomyces pombe
Source: PomBase single-locus phenotype annotations

Genes whose perturbation gives this phenotype (134):
- ace2 (DNA-binding transcription factor Ace2): ace2delta (deletion, transcript expression level) PMID:15689498
- adh4 (alcohol dehydrogenase Adh4): adh4delta (deletion, transcript expression level) PMID:15040954
- ago1 (argonaute): ago1delta (deletion, transcript expression level) PMID:25428589
- alm1 (nucleoporin Alm1): alm1delta (deletion, microscopy) PMID:28974540
- ams2 (GATA-type transcription factor Ams2): ams2delta (deletion, transcript expression level) PMID:17452352; ams2+ (wild_type, Overexpression, transcript expression level) PMID:17452352
- arp9 (SWI/SNF and RSC complex subunit Arp9): arp9-127 (partial_amino_acid_deletion, Endogenous, microscopy) PMID:24362309
- arz1 (armadillo repeat-containing zfs1 target protein 1): arz1-MuA (nucleotide_mutation, Overexpression, transcript expression level) PMID:18042546; arz1-CCC (nucleotide_mutation, Overexpression, transcript expression level) PMID:18042546
- asf1 (histone H3-H4 chaperone Asf1): asf1-30 (amino_acid_mutation, quantitative PCR) PMID:21324894
- ash2 (Set1C complex and Lid2 complex subunit Ash2-trithorax family): ash2delta (deletion, Western blot assay) PMID:25356590
- atf1 (Atf-CREB family transcription factor Atf1): atf1delta (deletion, transcript expression level) PMID:12063243; atf1delta (deletion, transcript expression level) PMID:9154834
- bqt4 (integral nuclear inner membrane protein Bqt4): bqt4delta (deletion, transcript expression level) PMID:19948484
- byr1 (MAP kinase kinase Byr1): byr1-K93M (amino_acid_mutation, Not assayed or wild type, transcript expression level) PMID:2300054
- cam1 (calmodulin): cam1-F116 (amino_acid_mutation, Not assayed or wild type, transcript expression level) PMID:2690071
- cay1 (cactin): cay1delta (deletion, transcript expression level) PMID:25398909
- cbf12 (DNA-binding transcription factor, CBF1/Su(H)/LAG-1 family Cbf12): cbf12delta (deletion, quantitative PCR) PMID:38482739; cbf12(DBM) (amino_acid_mutation, Not assayed or wild type, quantitative PCR) PMID:38482739
- cdc10 (DNA-binding transcription factor, MBF transcription factor complex subunit Cdc10): cdc10-C4 (partial_amino_acid_deletion, Not assayed or wild type, transcript expression level) PMID:12411492; cdc10-C4 (partial_amino_acid_deletion, Not assayed or wild type, transcript expression level) PMID:15302827; cdc10-129 (amino_acid_mutation, Not assayed or wild type, transcript expression level) PMID:7957098
- cdc25 (protein tyrosine phosphatase Cdc25): cdc25-d1 (fusion_or_chimera, Not assayed or wild type, Western blot assay) PMID:28479325
- cdc7 (serine/threonine protein kinase SIN pathway Cdc7): cdc7-24 (unknown, Not assayed or wild type, transcript expression level) PMID:15689498
- cid12 (poly(A) polymerase Cid12): cid12delta (deletion, Northern assay) PMID:22139915
- cid14 (TRAMP complex poly(A) polymerase subunit Cid14): cid14delta (deletion, Northern assay) PMID:22139915
- cig2 (G1/S-specific B-type cyclin Cig2): cig2delta (deletion, transcript expression level) PMID:25533348
- clr3 (class 2 histone deacetylase Clr3): clr3delta (deletion, transcript expression level) PMID:29618061
- clr4 (histone lysine H3-K9 methyltransferase (Suv39) Clr4): clr4delta (deletion, transcript expression level) PMID:25428589; clr4delta (deletion, transcript expression level) PMID:29618061
- clr6 (class 1 histone deacetylase Clr6): clr6-1 (amino_acid_mutation, Not assayed or wild type, transcript expression level) PMID:29618061
- cox18 (protein Cox18): cox18delta (deletion, transcript expression level) PMID:16911509
- cpc2 (40S ribosomal protein RACK1): cpc2delta (deletion, Chromatography) PMID:19625445; cpc2delta (deletion, gel electrophoresis) PMID:20974849
- cph2 (Clr6 histone deacetylase-associated PHD protein-2 Cph2): cph2-174 (amino_acid_mutation, Endogenous, microscopy) PMID:24362309
- cuf1 (Cu-sensing transcription factor Cuf1): cuf1delta (deletion, transcript expression level) PMID:18723604
- cyr1 (adenylate cyclase): cyr1delta (deletion, transcript expression level) PMID:9535817
- dcr1 (dicer): dcr1delta (deletion, transcript expression level) PMID:25428589
- dss1 (proteasome regulatory particle lid subunit Dss1): dss1delta (deletion, transcript expression level) PMID:23658229
- ell1 (RNA polymerase II transcription elongation factor Ell1): ell1delta (deletion, quantitative PCR) PMID:33533152
- elp3 (elongator complex histone acetyltransferase subunit Elp3): elp3delta (deletion, cell growth assay) PMID:22768388
- fep1 (Fe-sensing transcription factor Fep1): fep1delta (deletion, transcript expression level) PMID:20435771; fep1delta (deletion, transcript expression level) PMID:18223116
- fxn1 (frataxin): fxn1+ (wild_type, Overexpression, transcript expression level) PMID:24997422
- gsf2 (protein Gsf2): gsf2delta (deletion, transcript expression level) PMID:23311928
- hba1 (Ran GTPase-binding protein Hba1): hba1delta (deletion, Northern assay) PMID:12896976
- hip1 (histone chaperone Hip1): hip1delta (deletion, Western blot assay) PMID:16428807; hip1delta (deletion, transcript expression level) PMID:19620282
- hos2 (class 1 histone deacetylase Hos2): hos2delta (deletion, quantitative PCR) PMID:27538348
- hrb1 (RNA-binding and mRNA export factor): hrb1delta (deletion, transcript expression level) PMID:23658229
- htb1 (histone H2B Htb1): htb1-P102I (amino_acid_mutation, Not assayed or wild type, quantitative PCR) PMID:40402811; htb1-D67H (amino_acid_mutation, Not assayed or wild type, quantitative PCR) PMID:40402811; htb1-G52C (amino_acid_mutation, Not assayed or wild type, quantitative PCR) PMID:40402811; 11 more
- leo1 (RNA polymerase II-associated Paf1 complex protein Leo1): leo1delta (deletion, transcript expression level) PMID:25972440
- loz1 (zf-C2H2 type transcription factor): loz1delta (deletion, transcript expression level) PMID:28667014
- lsk1 (P-TEFb-associated cyclin-dependent protein kinase Lsk1): lsk1delta (deletion, transcript expression level) PMID:20605454
- mamRNA: mamRNAdelta (deletion, quantitative PCR) PMID:33536434
- mcs6 (transcription factor TFIIH associated cyclin-dependent protein kinase Mcs6): mcs6-ts1 (unknown, Not assayed or wild type, transcript expression level) PMID:15829570
- mei3 (meiosis inducing protein Mei3;protein Mei3): mei3+ (wild_type, Overexpression, transcript expression level) PMID:11739793
- mei4 (DNA-binding forkhead transcription factor, meiotic Mei4): mei4+ (wild_type, Overexpression, transcript expression level) PMID:11405625
- mex67 (nucleoporin Mex67): mex67delta (deletion, transcript expression level) PMID:23658229
- mlo1 (RNA-binding protein mlo1): mlo1delta (deletion, transcript expression level) PMID:23658229
- mlo3 (RNA-binding protein Mlo3): mlo3delta (deletion, transcript expression level) PMID:23658229
- mmi1 (YTH family RNA-binding protein Mmi1): mmi1delta (deletion, transcript expression level) PMID:25428589; mmi1delta (deletion, gel electrophoresis) PMID:40185772; mmi1delta (deletion, Other) PMID:33536434; 5 more
- mog1 (Ran GTPase-binding protein Mog1): mog1-1 (amino_acid_mutation, Not assayed or wild type, transcript expression level) PMID:23658229
- mot2 (CCR4-Not complex subunit Mot2): mot2delta (deletion, gel electrophoresis) PMID:40185772
- msc1 (Swr1 complex histone demethylase subunit Msc1): msc1delta (deletion, transcript expression level) PMID:19164572
- mst2 (histone acetyltransferase Mst2): mst2-3XFLAG-AID (fusion_or_chimera, Not assayed or wild type, quantitative PCR) PMID:39094565
- mti2 (translation initiation factor IF-2Mt): mti2delta (deletion, quantitative PCR) PMID:40427588; mti2delta-insertion (partial_amino_acid_deletion, Knockdown, quantitative PCR) PMID:40427588
- nc-pho1 (ncRNA): prt-4delta (partial_nucleotide_deletion, Not assayed or wild type, transcript expression level) PMID:29618061; prt-5delta (partial_nucleotide_deletion, Not assayed or wild type, transcript expression level) PMID:29618061
- nc-tgp1 (ncRNA): nc-tgp1::ura4+ (disruption, Not assayed or wild type, cell growth assay) PMID:25428589; nc-tgp1::ura4+ (disruption, Not assayed or wild type, transcript expression level) PMID:25428589
- ncRNA.1343 (ncRNA): ncRNA-1343-Bdelta (other, Not assayed or wild type, cell growth assay) PMID:25428589; ncRNA-1343-Adelta (other, Not assayed or wild type, cell growth assay) PMID:25428589
- nda2 (tubulin alpha 1): nda2+ (wild_type, Overexpression, transcript expression level) PMID:3785193
- nup124 (nucleoporin Nup124): nup124delta (deletion, transcript expression level) PMID:23658229
- nup131 (nucleoporin, WD repeat Nup131): nup131delta (deletion, transcript expression level) PMID:23658229
- nup40 (nucleoporin Nup40): nup40delta (deletion, transcript expression level) PMID:23658229
- nup60 (nucleoporin Nup60): nup60delta (deletion, transcript expression level) PMID:23658229
- pac1 (double-strand-specific ribonuclease Pac1): pac1-A342T (amino_acid_mutation, Not assayed or wild type, transcript expression level) PMID:2406130; pac1-A342T (amino_acid_mutation, Not assayed or wild type, transcript expression level) PMID:7616961; pac1+ (wild_type, Overexpression, transcript expression level) PMID:7616961
- pap1 (DNA-binding transcription factor, oxidative stress-responsive Pap1/Caf3): pap1delta (deletion, quantitative PCR) PMID:22840777; pap1delta (deletion, transcript expression level) PMID:12063243; pap1delta (deletion, transcript expression level) PMID:17725619; 1 more
- pat1 (serine/threonine protein kinase Ran1/Pat1): pat1-114 (amino_acid_mutation, Not assayed or wild type, transcript expression level) PMID:22558440
- pcl1 (Fe(2+) transporter Pcl1): pcl1--680--211-promoter (partial_nucleotide_deletion, Not assayed or wild type, transcript expression level) PMID:16963626
- pka1 (cAMP-dependent protein kinase catalytic subunit Pka1): pka1delta (deletion, quantitative PCR) PMID:34086083
- pku80 (Ku domain protein Pku80): pku80delta (deletion, Northern assay) PMID:22139915
- plb1 (lysophospholipase 1): plb1-98 (amino_acid_mutation, Not assayed or wild type, quantitative PCR) PMID:38424265
- plo1 (Polo kinase Plo1): plo1+ (wild_type, Overexpression, transcript expression level) PMID:18057023
- pmc3 (mediator complex subunit Med27): med27-S235A (amino_acid_mutation, Not assayed or wild type, transcript expression level) PMID:23122962
- pmc4 (mediator complex subunit Med4): med4-S115A,S204A,S218A (amino_acid_mutation, Not assayed or wild type, transcript expression level) PMID:23122962
- pmh1 (transcription factor TFIIK complex ubiquitin-protein ligase E3 subunit, Pmh1): pmh1-26 (amino_acid_mutation, Not assayed or wild type, transcript expression level) PMID:15829570
- pmp1 (dual-specificity MAP kinase phosphatase Pmp1): pmp1-M1 (nucleotide_mutation, Not assayed or wild type, transcript expression level) PMID:12931193; pmp1-M3 (nucleotide_mutation, Not assayed or wild type, transcript expression level) PMID:12931193; pmp1-M13 (nucleotide_mutation, Not assayed or wild type, transcript expression level) PMID:12931193
- pom152 (nucleoporin, transmembrane ring glycoprotein subunit Pom152): pom152delta (deletion, transcript expression level) PMID:23658229
- pop1 (cullin 1 adaptor protein Pop1): pop1delta (deletion, transcript expression level) PMID:9203581
- pop2 (F-box/WD repeat protein Pop2): pop2delta (deletion, transcript expression level) PMID:9653157
- prr1 (stress-responsive DNA-binding transcription factor Prr1): prr1delta (deletion, transcript expression level) PMID:10348908; prr1delta (deletion, transcript expression level) PMID:12784644
- prt1 (transcription factor): prt1delta (deletion, quantitative PCR) PMID:22840777
- rad51 (RecA family recombinase RAD51): rad51-CT2CA (nucleotide_mutation, Not assayed or wild type, transcript expression level) PMID:11073995
- rad9 (checkpoint clamp complex protein Rad9): rad9::ura4+ (disruption, Not assayed or wild type, transcript expression level) PMID:9566891
- ras1 (GTPase Ras1): ras1delta (deletion, transcript expression level) PMID:2300054
- red1 (protein Red1): red1-E32R (amino_acid_mutation, Not assayed or wild type, transcript expression level) PMID:36002457
- res2 (MBF transcription factor complex subunit Res2): res2delta (deletion, transcript expression level) PMID:11781565
- rhn1 (RNA polymerase II transcription termination factor): rhn1delta (deletion, transcript expression level) PMID:22912768
- rnc1 (RNA-binding protein Rnc1): rnc1delta (deletion, transcript expression level) PMID:12931193
- rpl3002 (60S ribosomal protein eL30): rpl3002deltai (partial_nucleotide_deletion, Not assayed or wild type, transcript expression level) PMID:24081329
- rpn11 (proteasome regulatory particle lid subunit RPN11): rpn11+ (wild_type, Overexpression, Northern assay) PMID:9532803
- rst2 (DNA-binding transcription factor, glucose starvation sensing, Rst2): rst2delta (deletion, quantitative PCR) PMID:34086083
- sac32 (nuclear export factor): sac32delta (deletion, transcript expression level) PMID:23658229
- scr1 (DNA-binding transcription repressor, glucose sensing, Scr1): scr1::ura4+ (disruption, Null, transcript expression level) PMID:9535817
- sdc1 (Set1C complex and Lid2 complex subunit, Dpy-30 domain Sdc1): sdc1delta (deletion, Western blot assay) PMID:25356590
- seh1 (GATOR2-SEACAT complex WD repeat subunit Seh1): seh1delta (deletion, transcript expression level) PMID:23658229
- set1 (histone H3-K4 methyltransferase Set1): set1::Kan (disruption, Null, transcript expression level) PMID:12589755
- set3 (putative histone H3 lysine methyltransferase Set3): set3delta (deletion, quantitative PCR) PMID:27538348
- sgf73 (SAGA complex deubiquitinating submodule subunit Sgf73): sgf73delta (deletion, transcript expression level) PMID:26443059
- shg1 (Set1C complex subunit Shg1): shg1delta (deletion, Western blot assay) PMID:25356590
- sin1 (MAP kinase-interacting protein Sin1): sin1delta (deletion, transcript expression level) PMID:18235227
- sir2 (histone deacetylase, Sirtuin family, NAD-dependent Sir2): sir2delta (deletion, transcript expression level) PMID:29618061
- sla1 (La-motif domain-containing protein): sla1delta (deletion, Northern assay) PMID:9404894
- slm9 (histone H3.3-H4 chaperone, HIR complex WD repeat subunit Hip2): slm9delta (deletion, transcript expression level) PMID:19620282
- sme2 (ncRNA): sme2+ (wild_type, Overexpression, microscopy) PMID:24920274
- smn1 (SMN complex subunit Smn1/Gem1): tdSMN (fusion_or_chimera, Not assayed or wild type, transcript expression level) PMID:20400941
- snf21 (RSC-type complex ATPase Snf21): snf21-129 (amino_acid_mutation, Endogenous, microscopy) PMID:24362309
- snR107: snR107-21ntdelta (partial_nucleotide_deletion, Not assayed or wild type, gel electrophoresis) PMID:40185772; snR107-ASE2mut (nucleotide_mutation, Not assayed or wild type, gel electrophoresis) PMID:40185772; snR107-ASE1mut (nucleotide_mutation, Not assayed or wild type, gel electrophoresis) PMID:40185772; 1 more
- sod1 (superoxide dismutase Sod1): sod1+ (wild_type, Knockdown, Northern assay) PMID:16299000
- spf1 (Set1C PHD finger subunit Spf1): spf1delta (deletion, Western blot assay) PMID:25356590
- ssa1 (heat shock protein Ssa1): ssa1delta (deletion, transcript expression level) PMID:33225241
- ste11 (DNA-binding transcription factor Ste11): ste11-mutant (unknown, Not assayed or wild type, transcript expression level) PMID:1435723
- sty1 (mitogen-activated protein kinase Sty1): sty1delta (deletion, quantitative PCR) PMID:32915139
- sus1 (SAGA complex deubiquitinating submodule subunit, TREX complex subunit Sus1): sus1delta (deletion, transcript expression level) PMID:23658229
- swd1 (Set1C complex subunit Swd1): swd1delta (deletion, Western blot assay) PMID:25356590
- swd2 (Set1C complex subunit Swd2.1): swd2delta (deletion, Western blot assay) PMID:25356590
- swd3 (Set1C complex WD repeat protein Swd3): swd3delta (deletion, Western blot assay) PMID:25356590
- swi6 (heterochromatin (HP1) family chromodomain protein Swi6): swi6delta (deletion, transcript expression level) PMID:25428589
- taf5 (transcription initiation factor TFIID subunit 5): taf5+ (wild_type, Overexpression, transcript expression level) PMID:11279037
- taf51 (transcription initiation factor TFIID subunit taf73): taf73+ (wild_type, Overexpression, transcript expression level) PMID:11279037
- teb1 (Myb family telomere binding protein): teb1-1 (amino_acid_mutation, Not assayed or wild type, transcript expression level) PMID:23314747
- tho4 (THO complex subunit): tho4delta (deletion, transcript expression level) PMID:23658229
- tor1 (TORC2 serine/threonine protein kinase Tor1): tor1delta (deletion, transcript expression level) PMID:18235227; tor1delta (deletion, transcript expression level) PMID:23640107
- trt1 (telomerase reverse transcriptase Trt1): trt1delta (deletion, gel electrophoresis) PMID:33378677
- tsc2 (Rheb GAP, tuberin Tsc2): tsc2delta (deletion, transcript expression level) PMID:24344203
- tsn1 (translin): tsn1delta (deletion, transcript expression level) PMID:18062930
- tti2 (protein Tti2): tti2+ (wild_type, Knockdown, Western blot assay) PMID:34686329
- tup11 (transcriptional corepressor Tup11): tup11delta (deletion, transcript expression level) PMID:10567571
- tup12 (transcriptional corepressor Tup12): tup12delta (deletion, transcript expression level) PMID:10567571
- ubp8 (SAGA complex ubiquitin Ubp8): ubp8delta (deletion, quantitative PCR) PMID:40402811
- ulp2 (SUMO deconjugating cysteine peptidase Ulp2): ulp2-185 (amino_acid_mutation, Endogenous, microscopy) PMID:24362309
- wis1 (mitogen-activated protein kinase kinase Wis1): wis1-DD (amino_acid_mutation, Not assayed or wild type, quantitative PCR) PMID:32915139
- zas1 (transcription regulator Zas1): zas1-deltaaj3 (partial_amino_acid_deletion, Not assayed or wild type, quantitative PCR) PMID:29735745
- zfs1 (zinc finger protein): zfs1-6A (amino_acid_mutation, Not assayed or wild type, quantitative PCR) PMID:29084823; zfs1-6E (amino_acid_mutation, Not assayed or wild type, quantitative PCR) PMID:29084823; zfs1- (unknown, Not assayed or wild type, transcript expression level) PMID:16963626

Further genes annotated to more specific terms (100):
caf1, cbp6, cdc2, cdc28, cds1, chp1, chp2, clr1, clr2, crm1, csi1, csx1, cut14, dad2, dad5, dis3, ers1, fra1, fra3, gad8, gar2, gcn5, gcs1, gpa2, grc3,
grx4, hht2, hht3, hmo1, hrp3, hus1, iec1, iss10, lem2, lsd1, mak1, mak2, mak3, mei2, mit1, mpa1, mpr1, mrh5, mss116, mss51, mtl1, mtr4, ntp1, nts1, ofd2,
opi10, pab2, paf1, pho7, php4, pir2, poz1, ppr10, prp11, prp12, prp2, psk1, pst1, rad1, rad17, rad26, rad3, raf1, raf2, rap1, red5, rik1, rmn1, rpm1, rpm2,
rrp6, ryh1, seb1, sen1, sfh1, sgf29, sgo2, ski7, snu4, spc2, spt7, stc1, ste20, sum1, sum3, tas3, tfx1, tor2, tps1, trm8, trz2, uaf2, uvi31, vgl1, yox1

Phenotype: normal RNA level during vegetative growth
A cell phenotype in which the amount of RNA measured in a cell is normal (i.e. indistinguishable from wild type) when the cell is in the vegetative growth phase of the life cycle. Total RNA or a specific RNA, such as the mRNA transcribed from a gene of interest, may be affected.
Identifier: FYPO:0001317
Synonyms: normal cellular RNA level during vegetative growth; normal transcript level during vegetative growth
Parent terms: is a normal RNA level; is a normal level of substance in cell during vegetative growth
Child terms with annotated genes: normal RNA level during cellular response to hydrogen peroxide (14); normal RNA level during cellular response to hypoxia (1); normal RNA level during cellular response to salt stress (11); normal RNA level during cellular response to heat (8); normal RNA level during cellular response to purvalanol A (2); normal RNA level during cellular response to DEM (1); normal mature tRNA level (3); normal RNA level during cellular response to methyl methanesulfonate (2); normal RNA level during cellular response to UV (9); normal pre-mRNA level (10); normal transposon gene mRNA level (1); normal RNA level during cellular response to osmotic stress (3); normal RNA level during cellular response to menadione (4); normal RNA level during cellular response to methylglyoxal (1); normal RNA level during cellular response to phosphate starvation (4); normal transposable element-derived small RNA level (6); normal mitochondrial RNA level (8); normal level of glucose-repressed gene mRNA during vegetative growth (1); normal subtelomeric heterochromatin RNA level (8); normal RNA level during cellular response to iron ion starvation (8); normal level of iron assimilation gene mRNA during vegetative growth (1); normal rRNA or precursor level (7); normal RNA level during mitotic S phase (2); normal RNA level during cellular response to hydroxyurea (1); normal RNA level during mitotic G1 phase (2); normal RNA level during cellular response to zinc ion starvation (6); normal RNA level during cellular response to replete zinc (5); normal level of meiotic gene mRNA during vegetative growth (13); normal CUT RNA level (2); normal centromeric RNA level during vegetative growth (38); normal cenH-derived RNA level (2); normal LTR-derived RNA level (5)
